miR-125b
Homo sapiens, LncTarD

Negatively regulated targets (1):
- MALAT1 (metastasis associated lung adenocarcinoma transcript 1): Urinary bladder cancer, sponge, cancer progression(-); PMID 24396870
